Helsmoortel-Van Der Aa syndrome
Homo sapiens, Rat Genome Database disease ontology annotations

An autosomal dominant intellectual developmental disorder that has material basis in an autosomal dominant mutation of the ADNP gene on chromosome 20q13.13.

Identifier: DOID:0070058
Synonyms: ADNP-RELATED CONDITION; ADNP-RELATED DISORDERS; ADNP-RELATED MULTIPLE CONGENITAL ANOMALIES - INTELLECTUAL DISABILITY - AUTISM SPECTRUM DISORDER; ADNP-related syndromic intellectual disability-autism spectrum disorder; ADNP syndrome; autosomal dominant mental retardation 28
Parent terms: is a autosomal dominant intellectual developmental disorder
Evidence codes: IAGP association of genotype and phenotype; ISS sequence or structural similarity

Genes annotated directly (1):
- ADNP (activity dependent neuroprotector homeobox): IAGP from ClinVar; IAGP from OMIM; IAGP from ClinVar PMID:24531329; 3 more
